Organism: Homo sapiens
Source: miEAA, MNDR precursor

microRNAs (82):
hsa-let-7a-1, hsa-let-7a-2, hsa-let-7a-3, hsa-let-7b, hsa-let-7c, hsa-mir-100, hsa-mir-1180, hsa-mir-1236, hsa-mir-1246, hsa-mir-1247, hsa-mir-1286, hsa-mir-1287, hsa-mir-129-2, hsa-mir-1322, hsa-mir-133a-1, hsa-mir-133a-2, hsa-mir-135b, hsa-mir-141, hsa-mir-143, hsa-mir-145, hsa-mir-146a, hsa-mir-148a, hsa-mir-155, hsa-mir-183, hsa-mir-192,
hsa-mir-193a, hsa-mir-196a-1, hsa-mir-196a-2, hsa-mir-199a-1, hsa-mir-199a-2, hsa-mir-19a, hsa-mir-203a, hsa-mir-205, hsa-mir-20a, hsa-mir-21, hsa-mir-214, hsa-mir-22, hsa-mir-223, hsa-mir-25, hsa-mir-26a-1, hsa-mir-26a-2, hsa-mir-28, hsa-mir-296, hsa-mir-29c, hsa-mir-302a, hsa-mir-302f, hsa-mir-31, hsa-mir-342, hsa-mir-34a, hsa-mir-34b,
hsa-mir-34c, hsa-mir-373, hsa-mir-375, hsa-mir-425, hsa-mir-451a, hsa-mir-455, hsa-mir-486-1, hsa-mir-499a, hsa-mir-511, hsa-mir-519c, hsa-mir-545, hsa-mir-548d-1, hsa-mir-548d-2, hsa-mir-582, hsa-mir-589, hsa-mir-593, hsa-mir-600, hsa-mir-611, hsa-mir-617, hsa-mir-619, hsa-mir-627, hsa-mir-635, hsa-mir-641, hsa-mir-654, hsa-mir-758,
hsa-mir-766, hsa-mir-769, hsa-mir-92a-1, hsa-mir-92a-2, hsa-mir-98, hsa-mir-99a, hsa-mir-99b

microRNA set: Esophageal neoplasms
